Organism: Xenopus laevis
Source: Gene Ontology annotations
Aspect: biological process
Evidence codes: IEA electronic annotation

Genes annotated directly (2):
- abcg2.L (ATP binding cassette subfamily G member 2 (Junior blood group) L homeolog): acts upstream of or within, IEA
- abcg2.S (ATP binding cassette subfamily G member 2 (Junior blood group) S homeolog): acts upstream of or within, IEA

GO term: renal urate salt excretion
The elimination of urate salt or uric acid from peritubular capillaries (or surrounding hemolymph in invertebrates) into the renal tubules to be incorporated subsequently into the urine.
Identifier: GO:0097744
Parent terms: is a renal tubular secretion
